# mesenchyme

Organism: Homo sapiens
Source: Harmonizome dataset TISSUES Text-mining Tissue Protein Expression Evidence Scores
Set type: tissue
Association: protein-tissue associations from automated text-mining of biomedical literature
Measurement: association by text-mining

The part of the embryonic mesoderm, consisting of loosely packed, unspecialized cells set in a gelatinous ground substance, from which connective tissue, bone, cartilage, and the circulatory and lymphatic systems develop. (BRENDA Tissue and Enzyme Source Ontology, BTO_0001393)

Genes (1293):
CDH1, SHH, CDH2, FN1, CD34, BMP4, FGF10, BMP2, TGFB1, ZEB1, RUNX2, SOX9, PDGFRA, CD44, MSX1, TWIST1, MSX2, KIT, TNC, FGF1, ZEB2, FGFR2, BMP7, FGF7, BGLAP,
THY1, ALPL, ALPG, ALPP, SNAI1, FGF8, MET, FGF4, ACAN, IHH, HMGA2, SP7, TGFB3, NOG, PAX2, NOTCH1, SMAD2, SIX2, PAX9, FGF2, CDH11, NANOG, NES, PROM1, MNX1,
S100A4, WT1, GLI1, SNAI2, FGF9, TGFB2, TWIST2, MCAM, TP53, MMP2, SMAD3, PDGFB, FGFR1, GLI3, HBA1, COL2A1, HBA2, AKT1, WNT11, DLX5, EWSR1, HGF, PTCH1, SOX2, HOXD13,
WNT5A, WNT3A, BARX1, PITX2, ENO2, GFAP, GDNF, MYOD1, VEGFA, VCAN, TBX18, BMPR1A, FOXF1, PCNA, SPP1, WNT7A, ANO1, MMP9, DKK1, ALX1, CCN2, LEF1, IBSP, CD24, IGF1,
ZP2, SPARC, SALL1, TJP1, OSR2, FOXC1, SPRY1, DES, CD68, WNT7B, PPARG, CALD1, F8, SMAD4, PTHLH, EYA1, HOXD11, CXCL12, EGFR, WNT9B, PDGFRB, FGFR3, FOXC2, TGFBR2, KIAA0586,
JAG1, TBX1, AMELX, AMELY, AR, SFTPC, VIM, KRT8, BMP6, HNF4A, GLI2, SIX1, ALX4, DCN, TBX2, DSPP, COL1A1, TBX4, HOXA13, PAX3, KRT7, AFP, KRT18, FOXL1, NCAM1,
SMAD7, KLF10, HOXA11, NID1, WNT1, MECOM, B3GAT1, NGFR, WNT10B, HRAS, ISL1, WNT6, MYOG, ESRP1, ERBB2, CCND1, STX2, IGF2, SMO, LAMB2, CDH5, KRT19, FOXD2, INS, HOXB5,
AMBN, GREM1, BMP3, ESR1, CTNNB1, SRC, MDM2, SOX5, TBX5, FGF3, SDC1, FRAS1, PAX1, SMAD5, RAC1, FLI1, WIF1, TAGLN, KLF4, MB, FGF23, TIMP2, AMHR2, RAC3, RUNX1,
MYOCD, CITED1, FLT1, STAT3, NOTCH2, WNT2B, GATA4, MMP13, GDF5, FOXF2, PGR, MMP14, GLB1, LMX1B, COL10A1, EPHB3, NRAS, MTOR, HOXB7, VWF, BGN, DCAF6, DKK2, FRZB, PTH,
NOTCH2NLA, TCF21, KRAS, KRT5, BMI1, MMP1, VCAM1, ILK, FSTL1, GJA1, HOXA2, FST, ITGA8, HAS2, SOX6, ETS1, NF1, WNT9A, SYP, HEY1, TGFBR1, CHRD, COL1A2, FGFR4, SOX10,
JUN, EFNB2, ADAM33, SMAD9, ALDH1A2, PTEN, TRPS1, KRT14, ALX3, ID1, ALK, LRP5, POSTN, ACP3, RET, CDKN2A, FREM1, DLX6, DSP, ITGA5, TIMP1, MMP3, IL1B, SDC2, TIE1,
FZD1, WNT5B, ETV4, HAND2, FZD7, RUNX3, TNF, PTCH2, VCL, FOXP2, LHX1, PLAG1, SFRP2, SPRY2, JUP, BMPR2, IDH1, LHX8, AXIN2, ANGPT1, KDR, LYZ, MESP1, HOXA5, NEDD9,
FREM2, SHOX2, FBN2, PDGFD, FGF20, LMX1A, CDK4, SRY, TNMD, PDGFC, FOXA2, MYF5, CDC42, LHX6, PRRX1, MIB1, FREM3, WNT2, FUS, EPCAM, ITGB1, SS18, SOX12, PTGS2, SMAD6,
WNT10A, NKX2-1, CNMD, CYP26B1, SOX11, COMP, EPHA4, HIF1A, SOSTDC1, MDK, FUT4, NOTCH4, OCLN, ALB, HOXD12, KITLG, MLANA, NGF, ERBB3, CLDN7, PTN, SFRP4, RARS1, BMP5, TNFRSF11B,
SFRP1, GDF7, MITF, CTNND1, ACTA2, TF, FOXRED1, ETV5, HLA-G, ICAM1, ESRP2, NR2F2, IL6, LRP6, SRF, EFNB1, TBX20, SOX4, MRC2, FMN1, IGF1R, TSPAN31, ABCG2, DICER1, POPDC1,
HAPLN1, FSCN1, GDF6, NOTCH3, PLAU, ZNF431, SERPINH1, KERA, ARHGAP22, HHIP, PDGFA, NAB2, TERT, DLX1, POU3F4, MMP8, ACTA1, PAX6, HEY2, IGFBP5, ALCAM, SDC4, CYP26A1, LOX, DOCK3,
DUSP6, THBS2, SMARCB1, IL1A, PDPN, MEF2C, PITX1, GDF2, EZH2, DLK1, AXL, HBEGF, ZIC1, FOXD3, EN1, TP63, GATA6, CRABP1, CDKN1C, THBS1, DLK2, FBLN2, NTF3, RB1, SOX17,
TSC2, CHD9, FBXL14, OGN, ID2, H3-7, PXN, HOXB6, HMGA1, RBPJ, H3-3B, H3-3A, ALDH1A3, TNFSF11, MIR21, SOST, NECTIN1, PBX1, CD9, IRX1, ROBO2, LAMA5, MMP7, TUFT1, SPRY4,
PROX1, SUSD2, NPHS1, SDC3, ELN, SUZ12, CSF2, ACVR1, POU5F1, CDH6, NEUROG3, FOXO4, PLG, CLDN1, LPL, FOS, FOXN1, GPC3, CDH4, HOXC10, TBX22, HOXA9, UPK3A, FOXQ1, SEMA3A,
NPAT, FOXM1, KLHL9, KIF26B, DKK3, STC1, CDC42SE1, FABP4, FBN1, ERBB4, DLX3, DNM2, POU5F1B, LUM, RARB, IGFBP3, CD99, NRP1, GSK3B, DNTT, CHGA, EDA, IVL, WWTR1, WNT3,
GFPT2, FOXA1, SCGB1A1, OSR1, CASP3, MKI67, TBX3, FSCN3, HDAC9, HDAC1, RBP1, JAG2, PCOLCE, TAL1, EPHA3, HLX, PAX7, MAPK8, ROCK1P1, EIF5A2, FBLN1, HNF1B, RECK, FSCN2, WFDC1,
MYH11, PTPRC, SEBOX, GAS1, HOXB3, CDKN1A, KLF8, TYRO3, WNT16, BMPR1B, DLL1, IRX3, ENAH, FZD2, EPHB4, KRT20, HECTD1, LATS1, KRTAP1-5, CCN1, EDN3, SSX1, EMX2, HSD3B1, CTDNEP1,
ZYX, ADAMTS20, CRABP2, FGF19, BDNF, NKX2-5, BARX2, CALB2, NFATC1, TCF4, NET1, LGR5, CLDN4, FLT4, NID2, OTOS, CXCR4, CCN5, ITGAM, EMILIN1, NPNT, OSM, MIRLET7C, MIR203A, ROCK1,
MATN1, JAZF1, FGF6, PAX8, NRTN, CCL2, VDR, TEF, FAM180A, LGR4, PSMA7, COL11A2P1, RSPO4, SMURF2, S100A9, MAPK3, PTH1R, PRRX2, WRN, AMH, CTSK, ITGA2, NTN1, COL26A1, ETV1,
RASAL2, SPRED1, CDX1, CD4, HOXC11, EPHB2, SEMA3F, ACVR2A, SOX8, AQP5, ZHX2, OTOR, ZFPM2, TGFBR3, GCG, RARG, LMNA, HOXA4, ITGA6, MLIP, NUTM2A, HMX2, BSG, BMP1, GDF11,
GATA3, CAV1, LHFPL6, SEMA3C, LMBR1, EDN1, BTF3L4, AREG, INSL3, MEOX1, TBX15, CFD, CD248, ELSPBP1, GFRA3, FGF16, FUZ, SLAIN1, FZD6, SNAI3, FBLN7, ESR2, DACT3, FLG, CDH22,
PTGER4, ROBO1, ITGA3, MUC1, MSLN, LFNG, YWHAE, STK36, RDH10, AXIN1, SETDB1, HMCN2, PTPN11, SST, KRTAP2-3, ADAMTS5, CTTN, PITX3, SERPINE1, HOXA3, COL13A1, MIRLET7D, TFAP2A, HOXC9, ITGA11,
STK11, ZNF84, TFRC, CEBPZ, PAGE1, PKD1, TBX6, ADAMTS9, BAX, RASIP1, PKDCC, CYP26C1, DNMT3B, DDIT3, AHR, IVD, PGF, COL14A1, HMX1, ID3, NR3C1, FZD8, KRT15, ONECUT1, ITGAV,
MKX, DACT2, COL5A2, SFTPB, TSPO, LYVE1, SMAP1, SKI, NKX3-2, SLX9, FOSL1, RSPO2, FGFRL1, SPON2, PAX4, FZD4, HOXB1, COL5A3, FOXN2, SMARCA4, DDR2, THBS4, GJB6, BCL2L13, TRAPPC6B,
PGM1, EPHA2, KRT12, LOXL2, DCHS1, ZNF467, CYTL1, SPRR2A, GJB2, SSX2B, HACD1, ANKRD13A, NKX2-2, DNAH8, CFAP65, ACTG2, MIR145, HOXD10, SIX4, USP6, ENAM, HOXC6, GJC1, VEGFC, GATA2,
RBP2, IGFBP1, COL11A1, ANGPTL4, NTN3, MBTPS1, DPP4, TFE3, SOWAHA, LTBR, CCR4, SCX, IDO1, MYH6, CDKN1B, AGTR2, TAT, ITGB4, MIRLET7B, SI, PSPN, PCDHB3, PRICKLE4, PYROXD2, DHH,
IGFBP6, NTF4, TIAM1, CREB3L2, NTRK3, SOX15, KRTAP2-1, GPC5, SEMA4B, PDXK, FAM133B, ZIC4, MEPE, CLDN3, COL18A1, IDH2, TENM4, MGP, DVL1, HS6ST1, NEO1, LGALS1, PROS2P, ACVR1B, CD38,
GRHL2, SEMA3D, KIF3A, RBFOX3, SERPINA1, PAK2, CECR2, ITGA10, CXCL13, HGFAC, SUPT3H, FOXG1, GAPDH, TLE1, ROS1, KRT10, POU3F3, CLEC2A, RNASEH2A, CCND3, CREB1, CEBPB, COL11A2, CDX2, KLK3,
PEAK1, LEP, BCAR1, EXT1, ARHGAP24, MSGN1, TGM2, HOXA10, MRTFB, CD163, PRG4, TEAD2, FIBIN, IL3, MESP2, DSTYK, IFT88, HHEX, ETS2, KIF27, DUX4L4, DUX4L9, APCDD1, NELL1, ANXA2,
FZD9, NEUROD1, FZD10, SUFU, TMX2, SYNPO, PRKAR1A, FAP, FLT3, CSN1S1, PRKN, SLC2A1, SENP7, SERPINE2, NMI, HOXD9, COL7A1, FGF5, LBX1, CTDSPL2, SALL4, HDAC3, GJB1, TMSB4X, ZKSCAN8,
ARHGAP5, RELA, PLXNB2, CCND2, CXCL8, KRT17, SELENOI, HYAL2, CLMP, DACT1, ZSWIM5, DRAM1, ITGB3, ESAM, FAT4, PODXL, ACTG1, KRT13, NEFH, SMUG1, RSPO1, BCAR3, PIK3CA, SAMD7, EGR1,
AGBL2, SATB2, BCL2, VSX2, CDH16, COL9A2, SCARB2, LMCD1, EGFL7, TG, IGFBP2, CALCA, SIRT1, HTRA1, EIF2AK3, LTF, PHF14, CSF1, DAZL, HOXB4, FAM53B, ASCL1, SLC43A1, EPC2, KDM6B,
EPHA7, TFAP2B, ENG, EZR, MIR221, MDFIC, ZNF470, LPP, PDCD4, PRDM16, VEGFB, TNNT2, SELENOH, TGFBI, PARD3, CEMP1, COX6C, MAF, ADAM10, CUX1, NLK, BSN, EDNRB, LDB1, CSF1R,
ARMCX1, TM4SF5, SP1, QRSL1, GFRA1, FGF11, CCR2, PLXNA2, CD36, ENOX2, EDNRA, FBXL5, MAPK14, CDK2AP1, PLCH1, CDK6, LAMA4, KIF7, KRT1, VGLL3, ANGPT2, EFEMP1, LHX2, HOXC8, LRP2,
TENM1, GPC2, DZIP1, BHLHE40, EBF1, PROS1, TH, MYF6, LGALS3, MMP25, IL11, EVX1, EBF2, FBN3, CD86, KRT3, CA2, PEBP1, SOX18, ITGB5, DZIP1L, JAK2, MMRN1, MOSPD1, CNN1,
CDC42SE2, TIMP3, MYOF, PBLD, FOXJ1, GCM2, CD40, NUTM2B, NPAS1, SEPTIN9, RECQL4, ATF1, SMARCA2, LIMK1, TCTN1, ATOH1, SHOX, OFD1, LMO2, SETMAR, FOXO1, HLA-C, ANGPTL2, MYB, FLRT3,
SMURF1, CITED2, TFG, FBL, ZFTA, BIRC5, SOX13, ARTN, ACTB, FOXP1, DDX39A, SMARCD3, SMAD1, CDH7, TRAF3IP3, HOXB2, PCDHG@, PTF1A, SHISA2, WLS, CLTC, DKK4, BMP8A, SCARB1, ARHGEF1,
LSP1, TSPAN18, RAD51B, CXCR5, GOLGB1, ANXA5, MBIP, FMOD, ITGAL, F2R, LCT, MYEF2, KDM1A, STRA6, HMX3, EGLN2, ARHGAP29, ARX, GOT2, KRT26, SIM1, DAG1, HOXA1, CDK2, KCTD13,
NPHS2, FGF12, SMTN, MED12, EPAS1, HLA-B, SMOC1, RICTOR, DLL3, FAT3, STOML3, EDAR, JUNB, KLF2, BAMBI, NFIC, ZIC2, HSP90AA1, FBXW7, HNF1A, VANGL2, ALDH1A1, LIMK2, GDF3, TLE4,
PRKAR2B, AMER3, NR4A3, LRRTM4, ADAM12, DNAJB6, HS6ST2, EGFL8, KCNIP4, AGO2, GPC6, KLF6, DDX5, CDH19, NEFM, NCOA2, HCK, CD19, DMRT2, POU3F1, C1R, MMP15, MIR9-1HG, UFD1, AGER,
FBLN5, KCTD10, MAB21L2, GSN, PKD1P6, GATA5, KAZALD1, PKHD1, COL6A1, ECE2, IL33, ARID5B, DYNC1LI1, MIR217, LAMC1, ACE, ZNF217, DPPA4, FOXP4, CRIP2, OTX2, MIR148B, F3, GRP, GUSB,
KDM2B, MED8, STAT1, ARHGEF15, MOSPD2, YPEL1, PTPN12, RAB39B, AQP1, SPINT1, TNFRSF12A, CA9, AAMP, CLEC4D, GNAS, PKP4, ITGA4, CLCN7, C1QBP, FMNL2, MMP11, BTBD1, APC, MAGEC1, OLIG2,
CASS4, THBD, C1S, PTGES, EN2, YBX1, NR5A1, LCLAT1, FBLL1, PMEPA1, MYC, REN, HDAC2, WNT8B, NTRK2, RHOJ, KRT33A, RSPO3, HIPK1, GIPC1, SNRK, MTA3, HEXIM1, ETV2, SEMA3E,
AMOT, PLXND1, ADD2, DUSP5, MYH10, VEZF1, ROBO4, PTPRO, PINX1, STX3, RASD1, CBFB, UNCX, ADGRG3, TP53INP2, TMEM119, HOXC12, SPHK2, CXCL6, IL36A, MRAS, ADAM28, ACD, ARHGAP1, INHBE,
RBMS3, PCOLCE2, TCIRG1, HBE1, GDF10, ECSIT, SLC26A2, SRSF5, OVOL2, HMGN2, DBX2, ITGA1, B3GNT7, XAB2, NRP2, FBXW4, L3MBTL1, FBXW11, NPR2, SCRG1, IL7R, INHBC, SVEP1, PSMD10, HNRNPH2,
FHL2, RBM25, PLS3, UPF3B, FCRLB, FES, PRTG, HDAC4, DLX4, MMRN2, CDH20, GLRB, PRMT7, ZFP64, CFDP1, NFKBIA, GGTLC2, TMEM45A, MIR4315-2, MIR4315-1, WIPF1, APLNR, MOSPD3, ADAMTS14, AAAS,
HMCN1, GNPTG, TNS1, ADO, GLIS1, PCSK6, BNC2, CLEC3B, IL33R, DLL4, CRK, FKBP1A, MPZL1, PTGES3, PCDHGA10, PDLIM7, ST13, SRSF4
